Organism: Mus musculus
Source: Enrichr library Allen Brain Atlas
Set type: genes expressed above or below the brain average in a brain structure
Resource: http://www.brain-map.org/

Up-regulated or higher (330):
A4galt, Aanat, Abca7, Acly, Adam19, Adam9, Adat2, Adcy7, Adgrg7, Adra2b, Agps, Agtr2, Alkbh4, Anks1, Ano10, Ano4, Ano6, Anxa2, Anxa4, Apobr, Ar, Arl6ip6, Atg7, Atic, Atp6v1g1,
Atp9b, Axin1, Bcam, Bckdk, Bean1, Bmper, Bpifb1, C16ORF54, C16ORF72, C17ORF62, C2cd2, Calcb, Calcr, Capn1, Capn2, Card11, Caskin2, Casp14, Cast, Cavin1, Cbfb, Ccdc34, Ccne2, Ccs, Cd151,
Cd55, Cda, Cdc25c, Ceacam19, Cenpq, Cfap52, Cfl2, Chodl, Cidec, Cisd2, Cisd3, Clpb, Cnn1, Col14a1, Col4a2, Copb2, Cpne1, Cpt1a, Cpvl, Crbn, Crygn, Cyb5r1, Cyp2e1, Cyp2u1, Cyp7a1,
Ddb2, Ddx52, Dffa, Dio1, Dis3, Dkk4, Dlgap5, Dmp1, Dmrt3, Dnajc25, Dock11, Dock8, Dscc1, Eda2r, Eif4b, Enox2, Exog, Exosc3, Fabp5, Fam111a, Fance, Fermt3, Fgfr4, Foxa3, Galnt12,
Gbx2, Gem, Ghsr, Glyat, Gml, Gmpr, Golt1a, Gpha2, Gphn, Gpr107, Gpr82, Grin3b, Gsdmd, Gsdme, Gstm3, Gsr, Gyg1, Gys1, Hal, Hars1, Hddc2, HLA-A, Hmbox1, Hspb1, Hspb8,
Htr3a, Hunk, Iars2, Idh1, Igdcc3, Il7, Ints2, Ints9, Irak3, Isoc1, Itga1, Itga3, Itga4, Itga6, Itgb1, Itpr2, Itpr3, Jak1, Kcna10, Kcnj14, Khk, KIAA0020, KIAA1324L, Klhl8, Krt13,
Layn, Leng9, Lgals1, Lims1, Lipe, Lmod2, Lrat, Lrrc14, Lrsam1, Lsm3, Lss, Lxn, MAGEA11, Mcam, Mecom, Mfap3l, Micall1, Atr, Mrgprd, Msh2, Msn, Mtap, Mtif3, Mtm1, Mvk,
Nccrp1, Neurod4, Neurog3, Nfe2l2, Nfkb2, Ninj1, Nod1, Npepl1, Nr2c2ap, Nrap, Nrg4, Nudt7, Oas1b, Ocm, Odf2l, Or13g1, Or4k1, P2rx6, P2ry2, Pabpc5, Pacrg, Pappa, Paqr7, Parp16, Pcyox1l,
Pcyt1a, Pdgfd, Peli3, Pfn3, Pglyrp2, Pla2g6, Plce1, Plekhg4, Plscr4, Popdc3, Ppl, Ppp1r27, Prrg1, Prss37, Prune2, Ptov1, Pus7l, Pwwp3b, Pmp22, Tns1, Qtrt2, Rala, Rapgef6, Rarres1, Rbms1,
Relb, Rhbdd1, Rnf135, Rorc, Rpain, Rpap1, Rpl12, Rptn, Rspo2, Ryk, S100a10, Samd3, Sarm1, Scaper, Sec31a, Sema6a, SERPINA3, Sftpc, Sgca, Sgcd, Shisal2b, Shq1, Sit1, Skap1, Slamf7,
Slc10a4, Slc15a5, Slc17a3, Slc18a3, Slc25a30, Slc26a5, Slc35f2, Slc38a12, Slc44a3, Slc5a7, Slurp1, Smad6, Smpx, Snip1, Snx8, Sowahd, Sox11, Spata16, Spdya, Spink5, Spr, Spryd4, Spsb2, Stab1, Stambpl1,
Stc2, Stk31, Stk32a, Sync, Syt15, Syt3, Tapt1, Tas1r1, Tas1r3, Tbc1d19, Tbc1d2b, Tfb1m, Tgif2lx1, Them4, Tigd4, Tm2d1, Tmem207, Tmem231, Tmem43, Tmem62, Tmprss5, Tmtc1, Tmtc4, Tnni1, Tnnt2,
TP53BP2, TPD52L3, Trex2, Trim16, Trim42, Trim68, Trim72, Tshr, Tssk3, Ttbk2, Ttk, Ube2g2, Ubr1, Ucp1, Ufd1, Umodl1, Unc119, Urb2, Utp6, Vac14, Vars1, Wnt8b, Wtap, Zfp296, Zfp37, Zfp511,
Zfp580, Zfp654, ZNF189, ZNF519

Down-regulated or lower (347):
Sos1, Cldn17, Tnc, Dgcr8, Pcdhga7, Mnd1, Rxfp3, Gprasp3, Fbxl5, Pum2, Spag5, Dnajc4, Plekhg6, Sec61a1, Setx, Cdk14, Ccdc27, Igfbpl1, Gdpd2, Prkg1, Camk2a, Eef1a1, Hpcal4, Actn2, Or6a2,
Doc2a, Tent5b, Rpe65, Hnrnpl, Prrc2c, KIAA1467, Zfp551, Srfbp1, Atf7, Txndc12, Pth1r, Kynu, Cdh11, C12ORF55, Enoph1, Nop2, Itgb6, Fer1l5, Rbbp7, Cstf3, Smc4, Pcdhga10, Dpy19l3, Npy, Bcl9,
Cnpy1, Ppp2r3a, Optc, Sncb, Nktr, Snx33, Zfp428, Abhd15, Gpbp1, Samd5, B3galt2, Zfp36l1, Rnase10, Selenov, Agap2, Anks4b, Capn6, Eef2kmt, Lcn6, Slc13a5, Cdc6, Acot2, Ppp1r16a, Pcp4, Baiap2,
Eif4ebp1, Kcng2, Il10rb, Erap1, Nxph3, Slc11a1, Ubl3, Aldob, Rd3, Phc1, Rxrg, Catsperg2, Rangap1, Cd200r1l, Celf2, Pdxp, Tnrc6b, Ereg, Efna2, Ccnd2, Hacl2, ZNF780A, Gpr20, Stxbp2, Sdr16c5,
Ankrd34a, Plk2, Alk, Zbtb8a, Zfp92, Irx1, Lcn10, Sv2a, Plk5, Arfgap2, Pabpc4l, Rtl6, Yeats4, Atp8a1, Tmem119, Krt24, Nlgn3, Fbxl14, Tob1, ZNF7, Mpped2, Fuca1, Ppic, Tmem164, Sergef,
H2az2, Mmp14, Ywhae, Plcxd3, Glipr1l2, Septin12, Bhlhe23, Vhl, Slc66a2, Slc25a38, Rs1, Cyld, Malt1, Rpgr, Vps33a, Prkce, Kcnf1, KIAA1804, Adamts13, Man1a2, Spmap2l, Marveld1, Tspan5, Cish, Anpep,
Sphkap, Ppp2r2c, Rln1, Rnf215, Erbb4, Alpk3, Hpdl, Igfbp4, Serpinb11, Cntnap3, Dlk2, Tspoap1, Cct2, Dgat2, Arglu1, Myo1b, Pisd, Pla2g3, C16ORF96, Sulf1, Gkn1, Ebf1, Mdga1, Rgs8, Trank1,
Ttyh1, Cecr2, Loxl2, Mpp3, Zfp664, Wfdc1, Dapk1, Cys1, Ccdc138, Pggt1b, Pum1, Cdh7, Zfp830, Gria1, Dner, Igfbp5, Pnpla1, Armc10, Prrc2a, Slc22a1, Sspn, Prkaa2, Sbf2, Nlrp2, Hyou1,
Ctbp1, Casp6, Large2, Fcsk, Vrk1, Mansc1, C2ORF50, Mtfr1, Tfap2d, Med6, Smarcc2, Krtcap3, Rasd2, Syne2, Zfp12, Fam20a, Cryzl1, Prr15l, Gins2, Fbxo22, Pkd1, Or51f2, Twist2, Hoxa6, Or10a2,
Prdm14, Cyp46a1, Olah, C1ORF95, Egfr, Clp1, Stk38, Gria2, Adgrg6, Ntrk1, Vash2, Sstr1, Barhl2, Spg21, Arl6ip5, Rab11b, Tef, Pcdhga5, AKR1C4, Grb7, Grik3, Retreg2, C16ORF91, Ypel1, Ddx5,
Smc3, Igfbp1, Nemp2, KIAA2018, Foxj2, Galnt14, Il1rapl2, Lhx9, Ero1a, Pde6c, Frmpd2, Ctsh, Ctsf, Cdon, Eif2ak2, Pdia5, Ppp1r11, Cadps2, Shmt2, Arrb1, Tub, Slc6a17, Srek1, Slc16a11, B4galt4,
Acox1, Eif5a, HMP19, Opn3, Synpr, St6galnac5, Slc26a7, Tprkb, Dntt, Krtap15-1, Calb1, Pprc1, Rgsl1, Sap30bp, Ncdn, Mdh1, Top2b, Snx15, Zmynd8, Unc5d, Pdx1, As3mt, Dnm1, Cyp11a1, Trpc3,
Ocln, Zfp207, Cutc, Epor, Itm2c, Ncam2, Igsf8, Lamb1, Ucma, Fgf14, Tfap2c, Kif24, Suclg2, Efnb1, Mdm4, Srpx, Itga11, Nhlh2, Fos, Srsf9, Ttyh3, Sap130, Stk25, Otoa, Pnliprp2,
Syngr3, Polr2d, Rgs12, Eps8l2, Slc25a27, Grk3, Garin1b, Trpv4, Grik1, Slc1a3, C1QTNF9B, Slco2a1, Smad2, LOC102288414, Krabd3, Rassf10, C6ORF222, Cadm2, Gpr153, Aplp2, Sidt2, Cxcl14

Set: Facial motor nucleus
